Disease: hereditary spastic paraplegia 78
Species: Rattus norvegicus
Database: Alliance of Genome Resources disease annotations
Description: A hereditary spastic paraplegia characterized predominantly by spasticity and muscle weakness of the lower limbs that has material basis in homozygous or compound heterozygous mutation in the ATP13A2 gene on chromosome 1p36.13.
Identifier: DOID:0112348
Synonyms: AUTOSOMAL RECESSIVE SPASTIC PARAPLEGIA TYPE 78; spastic paraplegia 78 autosomal recessive; SPG78
Parent terms: is a autosomal recessive disease; is a hereditary spastic paraplegia
Evidence codes: IEA electronic annotation

Associated genes (1):
- Atp13a2 (ATPase cation transporting 13A2): implicated via orthology, IEA based on ATP13A2 (Hsa)
